# tympanic ring

Organism: Mus musculus
Source: Alliance of Genome Resources curated wild-type expression
Aspect: anatomical structure

Genes expressed here (7):
- Nkx3-2 (NK3 homeobox 2): (TS23, RNA in situ) PMID:14973294
- Tnc (tenascin C): (TS22, RNA in situ) PMID:33219434; (TS24, RNA in situ) PMID:33219434; 1 more
- Pde11a (phosphodiesterase 11A): (TS23, immunohistochemistry) PMID:33127481; (TS22, immunohistochemistry) PMID:33127481; 1 more
- Bgn (biglycan): (TS24, RNA in situ) PMID:33219434; (TS23, RNA in situ) PMID:33219434
- Gsc (goosecoid homeobox): (TS23, RNA in situ) PMID:14973294
- Dcn (decorin): (TS24, RNA in situ) PMID:33219434; (TS22, RNA in situ) PMID:33219434; 1 more
- Col1a1 (collagen, type I, alpha 1): (TS23, RNA in situ) PMID:33219434; (TS22, RNA in situ) PMID:33219434; 1 more

Identifier: EMAPA:19197
Parent terms: part of temporal bone
